Organism: Homo sapiens
Source: TISSUES (Jensen lab), knowledge channel; confidence from 1 to 5
Aspect: BrendaTissueOBO

Genes annotated directly (1):
- MBP (myelin basic protein): confidence 4, UniProtKB-RC

Term: neural arch
One of the cartilaginous structures surrounding the embryonic spinal cord, formed by the dorsal growth of the dorsolateral arcualia; it is the primordium of the vertebral arch.
Identifier: BTO:0001763
Parent terms: part of embryo
